GO term: meiosis I
Species: Macaca mulatta
Database: Gene Ontology annotations
Description: The first meiotic nuclear division in which homologous chromosomes are paired and segregated from each other, producing two haploid daughter nuclei.
Identifier: GO:0007127
Synonyms: meiosis I nuclear division
Parent terms: is a meiosis I cell cycle process; is a meiotic nuclear division
Child terms with annotated genes: reciprocal meiotic recombination (41); male meiosis I (11); female meiosis I (4); homologous chromosome segregation (37)
Aspect: biological process
Evidence codes: IBA biological aspect of ancestor; IEA electronic annotation

Genes annotated directly (4):
- M1AP (meiosis 1 associated protein): involved in, IEA
- ATM (ATM serine/threonine kinase): involved in, IEA
- GSK3B (glycogen synthase kinase 3 beta): involved in, IEA
- MEI1 (meiotic double-stranded break formation protein 1): involved in, IBA

Further genes annotated to more specific terms (74):
ANKLE1 BAG6 BRCA2 BRDT BRIP1 BRME1 C1H1orf146 C7H14orf39 CCNB1IP1 CENPS CENPX CNTD1 DNMT3L EME1 EME2 ERCC4 FANCM FARSA FBXO47 FIGNL1 FIRRM FOXJ3 HORMAD1 HORMAD2 HSF2BP
IHO1 ING2 KASH5 LOC703593 LOC716070 MAJIN MEI4 MEIOB MEIOC MND1 MSH4 MSH5 MUS81 NDC80 PSMC3IP PTTG1 RAD51 RAD51C RAD54B RAD54L RMI1 RNF212 RNF212B RPL10L SGO1
SGO2 SHOC1 SIRT7 SLC25A31 SLX4 SPATA22 SPO11 SUN1 SWSAP1 SYCE1 SYCE1L SYCE3 SYCP1 TDRD9 TERB1 TERB2 TEX11 TEX12 TEX15 TOP2A TOP2B TRIP13 UBR2 ZWINT
